Organism: Homo sapiens
Source: miEAA, miRTarBase mature

microRNAs (8):
- hsa-miR-877-5p
- hsa-miR-24-3p
- hsa-miR-10a-5p
- hsa-let-7c-5p
- hsa-miR-197-3p
- hsa-miR-320a-3p
- hsa-miR-34a-5p
- hsa-let-7a-5p

microRNA set: GORASP2
